Regulator: RLF (RLF zinc finger)
Species: Homo sapiens
Database: RegNetwork

Targets (4):
GCH1, PRPF40A, RIT1, RIT2
